Relations of Homo sapiens DDOST in MSigDB transcription factor motif sets, through Pathway Commons

DDOST has its expression controlled by ELK1; ETS1; GABPA; GABPB1; GABPB2; SMAD1; SP1; STAT1.